Organism: Homo sapiens
Source: Harmonizome dataset Phosphosite Textmining Biological Term Annotations
Set type: biological term
Association: protein-biological term associations by occurrence of biological term in abstracts of publications describing phosphosite on protein
Measurement: association by text-mining

Genes (78):
ABL1, AICDA, AKT1, ANKRD6, AR, ATM, BCL2L11, BCR, BRAF, BRCA1, CACNA1B, CD19, CD300LF, CD6, CHEK2, CRHR1, CTNNB1, CTTN, CUL5, DAB1, DCLK1, DNM1L, DUT, EFNB1, EGFR,
EWSR1, FCRL3, FGFR2, FMR1, FOXO1, GABRB2, GSK3B, HLA-A, HNRNPD, HNRNPL, JAK2, KCNMA1, KHDRBS1, LIPE, MAPK1, MAPK14, MAPK3, MAPKAPK2, MAPKAPK3, MAPT, MEF2A, MEF2C, MEF2D, MITF, NEDD4L,
NME1, PDCD10, PECAM1, PER2, PFKFB1, PITPNB, POLR2A, PTK2, RBM17, RBM8A, RCAN1, RNPS1, RPS6, RPS6KB1, SFPQ, SH2B3, SPACA1, SPI1, SRC, SRSF5, STAT3, STAT5A, SYN3, TARDBP, TH,
TP53, TRPC4, TTN

Set: exons
